Organism: Mus musculus
Source: TFLink, small-scale evidence

Targets (2):
- Fshb (follicle stimulating hormone beta): inferred by curator [TRRUST]; PMID 29087512, 17445765
- Notch2 (notch 2): inferred by curator [TRRUST]; PMID 29087512, 14732396

Transcription factor: Prop1 (paired like homeodomain factor 1)
